sodium,bicarbonate:chloride antiporter activity
Sus scrofa, Gene Ontology annotations

Enables the transfer of a solute or solutes from one side of a membrane to the other according to the reaction chloride(in) + 2 hydrogencarbonate(out) + Na+(out) = chloride(out) + 2 hydrogencarbonate(in) + Na+(in).

Identifier: GO:0140892
Synonyms: sodium,hydrogencarbonate:chloride antiporter activity; sodium-dependent chloride/bicarbonate exchanger activity
Parent terms: is a sodium ion transmembrane transporter activity; is a metal cation:monoatomic cation antiporter activity; is a chloride:bicarbonate antiporter activity
Aspect: molecular function
Evidence codes: IBA biological aspect of ancestor; IEA electronic annotation

Genes annotated directly (3):
- SLC4A9 (solute carrier family 4 member 9): enables, IEA
- SLC4A8 (solute carrier family 4 member 8): enables, IBA
- SLC4A10 (solute carrier family 4 member 10): enables, IBA; IEA
